Phenotype: Pes cavus
Species: Homo sapiens
Database: Human Phenotype Ontology gene annotations
Description: An increase in height of the medial longitudinal arch of the foot that does not flatten on weight bearing (i.e., a distinctly hollow form of the sole of the foot when it is bearing weight).
Identifier: HP:0001761
Synonyms: Cavus foot; High-arched foot
Parent terms: is a Abnormal foot morphology

Genes with this phenotype in their diseases (315):
- AAAS: Triple A syndrome (ORPHA:869, occasional)
- AARS1: Charcot-Marie-Tooth disease axonal type 2N (OMIM:613287)
- ABHD12: PHARC syndrome (OMIM:612674)
- ACTA1: congenital myopathy 2a, typical, autosomal dominant (OMIM:161800); Congenital fiber-type disproportion myopathy (ORPHA:2020, occasional); Childhood-onset nemaline myopathy (ORPHA:171439, occasional)
- ADCY6: lethal congenital contracture syndrome 8 (OMIM:616287, 1/1)
- ADPRS: neurodegeneration, childhood-onset, stress-induced, with variable ataxia and seizures (OMIM:618170, 1/16)
- AHDC1: AHDC1-related intellectual disability - obstructive sleep apnea - mild dysmorphism syndrome (OMIM:615829, 6/16)
- AIFM1: X-linked Charcot-Marie-Tooth disease type 4 (ORPHA:101078, very frequent)
- ALDH18A1: hereditary spastic paraplegia 9A (OMIM:601162, 7/16); Autosomal dominant spastic paraplegia type 9B (ORPHA:447757, frequent); Autosomal dominant spastic paraplegia type 9A (ORPHA:447753, frequent)
- ALS2: infantile-onset ascending hereditary spastic paralysis (OMIM:607225)
- ANO10: autosomal recessive spinocerebellar ataxia 10 (OMIM:613728, 3/8); Adult-onset autosomal recessive cerebellar ataxia (ORPHA:284289, frequent)
- ANOS1: hypogonadotropic hypogonadism 1 with or without anosmia (OMIM:308700); Kallmann syndrome (ORPHA:478, occasional)
- APTX: ataxia, early-onset, with oculomotor apraxia and hypoalbuminemia (OMIM:208920, 6/11)
- ARHGAP19: Charcot-Marie-Tooth disease type 2KK (OMIM:621466, 8/16)
- ASCC3: intellectual developmental disorder, autosomal recessive 81 (OMIM:620700, 1/11)
- ATG7: spinocerebellar ataxia, autosomal recessive 31 (OMIM:619422, 1/12)
- ATL1: hereditary spastic paraplegia 3A (OMIM:182600); neuropathy, hereditary sensory, type 1D (OMIM:613708)
- ATP13A2: autosomal recessive spastic paraplegia type 78 (OMIM:617225, 2/6); Autosomal recessive spastic paraplegia type 78 (ORPHA:513436, frequent)
- ATP1A1: Charcot-Marie-tooth disease, axonal, type 2DD (OMIM:618036)
- ATP1A3: cerebellar ataxia-areflexia-pes cavus-optic atrophy-sensorineural hearing loss syndrome (OMIM:601338, 3/10); Cerebellar ataxia-areflexia-pes cavus-optic atrophy-sensorineural hearing loss syndrome (ORPHA:1171, occasional)
- ATP6V1B2: Zimmermann-Laband syndrome (ORPHA:3473, occasional)
- ATP7A: X-linked distal spinal muscular atrophy type 3 (OMIM:300489)
- B3GLCT: Peters plus syndrome (OMIM:261540)
- B4GALNT1: hereditary spastic paraplegia 26 (OMIM:609195, 9/17); Autosomal recessive spastic paraplegia type 26 (ORPHA:101006, occasional)
- BAG3: myofibrillar myopathy 6 (OMIM:612954); Charcot-Marie-Tooth disease axonal type 2JJ (OMIM:621095, 2/2)
- BICD2: autosomal dominant childhood-onset proximal spinal muscular atrophy with contractures (OMIM:615290, 4/18)
- BIN1: myopathy, centronuclear, 2 (OMIM:255200, occasional); Autosomal recessive centronuclear myopathy (ORPHA:169186, occasional)
- BSCL2: neuronopathy, distal hereditary motor, type 5C (OMIM:619112); hereditary spastic paraplegia 17 (OMIM:270685, 1/1); Distal hereditary motor neuropathy type 5 (ORPHA:139536, occasional)
- C19orf12 (chromosome 19 open reading frame 12): neurodegeneration with brain iron accumulation 4 (OMIM:614298); hereditary spastic paraplegia 43 (OMIM:615043)
- CAPN1: autosomal recessive spastic paraplegia type 76 (OMIM:616907, 5/8); Autosomal recessive spastic paraplegia type 76 (ORPHA:488594, frequent)
- CARS1: microcephaly, developmental delay, and brittle hair syndrome (OMIM:618891, 1/4)
- CAV3: distal myopathy Tateyama type (OMIM:614321); Distal myopathy, Tateyama type (ORPHA:488650, frequent)
- CBS: Homocystinuria due to cystathionine beta-synthase deficiency (ORPHA:394, frequent)
- CCDC141: Kallmann syndrome (ORPHA:478, occasional)
- CHCHD10: lower motor neuron syndrome with late-adult onset (OMIM:615048)
- CHD7: Kallmann syndrome (ORPHA:478, occasional)
- CHMP1A: pontocerebellar hypoplasia type 8 (OMIM:614961)
- CHP1: spastic ataxia 9, autosomal recessive (OMIM:618438, 2/2)
- CNTNAP2: CNTNAP2-related developmental and epileptic encephalopathy (ORPHA:163681, occasional)
- COA7 (cytochrome c oxidase assembly factor 7): spinocerebellar ataxia, autosomal recessive, with axonal neuropathy 3 (OMIM:618387)
- COASY: neurodegeneration with brain iron accumulation 6 (OMIM:615643, 1/2)
- COL13A1: congenital myasthenic syndrome 19 (OMIM:616720, 1/3)
- COL6A1: Bethlem myopathy 1A (OMIM:158810, 1/1)
- COQ7: autosomal recessive distal hereditary motor neuronopathy 9 (OMIM:620402, 3/3)
- COQ8A: autosomal recessive ataxia due to ubiquinone deficiency (OMIM:612016)
- COX18: Charcot-Marie-tooth disease axonal type 2MM (OMIM:621488, 6/6)
- COX6A1: Charcot-Marie-Tooth disease recessive intermediate D (OMIM:616039)
- CPT1C (carnitine palmitoyltransferase 1C): Autosomal dominant spastic paraplegia type 73 (ORPHA:444099, occasional)
- CTCF: CTCF-related neurodevelopmental disorder (OMIM:615502, 1/45)
- CTDP1: congenital cataracts-facial dysmorphism-neuropathy syndrome (OMIM:604168)
- CUL4B: X-linked intellectual disability, Cabezas type (ORPHA:85293, frequent); intellectual developmental disorder, X-linked, syndromic, Cabezas type (OMIM:300354, 7/8)
- CYP27A1: Cerebrotendinous xanthomatosis (ORPHA:909, frequent)
- CYP7B1: Autosomal recessive spastic paraplegia type 5A (ORPHA:100986, frequent); hereditary spastic paraplegia 5A (OMIM:270800, 7/16)
- DARS2: Charcot-Marie-tooth disease axonal type 2LL (OMIM:621485, 1/1)
- DCAF8: giant axonal neuropathy 2 (OMIM:610100)
- DCC: Kallmann syndrome (ORPHA:478, occasional)
- DDHD1: Autosomal recessive spastic paraplegia type 28 (ORPHA:101008, frequent); hereditary spastic paraplegia 28 (OMIM:609340)
- DDHD2: hereditary spastic paraplegia 54 (OMIM:615033, 2/12)
- DHH: 46,XY gonadal dysgenesis-motor and sensory neuropathy syndrome (ORPHA:168563, occasional)
- DHTKD1 (dehydrogenase E1 and transketolase domain containing 1): Charcot-Marie-Tooth disease axonal type 2Q (OMIM:615025, 8/8)
- DMXL2: Polyendocrine-polyneuropathy syndrome (ORPHA:453533, frequent)
- DNAJB2: neuronopathy, distal hereditary motor, autosomal recessive 5 (OMIM:614881, 1/3)
- DNAJC6: Atypical juvenile parkinsonism (ORPHA:391411, frequent)
- DNM1L: Autosomal dominant optic atrophy, classic form (ORPHA:98673, very rare)
- DNM2: Charcot-Marie-Tooth disease dominant intermediate B (OMIM:606482)
- DUSP6: Kallmann syndrome (ORPHA:478, occasional)
- DYNC1H1 (dynein cytoplasmic 1 heavy chain 1): Charcot-Marie-Tooth disease axonal type 2O (OMIM:614228, 10/12)
- DYSF: Dysferlin-related limb-girdle muscular dystrophy R2 (ORPHA:268, occasional)
- EGR2: Charcot-Marie-Tooth disease type 3 (OMIM:145900)
- EIF2AK2: dystonia 33 (OMIM:619687, 1/12)
- EMILIN1: neuronopathy, distal hereditary motor, autosomal dominant 10 (OMIM:620080, 2/3)
- EMX2: Kallmann syndrome (ORPHA:478, occasional)
- ERCC4: XFE progeroid syndrome (OMIM:610965, 1/1)
- ERCC5: xeroderma pigmentosum group G (OMIM:278780, occasional)
- ERLIN2: spastic paraplegia 18b, autosomal recessive (OMIM:611225)
- EZH2: Weaver syndrome (OMIM:277590); Weaver syndrome (ORPHA:3447, occasional)
- FBLN5 (fibulin 5): macular degeneration, age-related, 3 (OMIM:608895)
- FBN1: Marfan syndrome (OMIM:154700, 49/146)
- FBXO38: neuronopathy, distal hereditary motor, type 2D (OMIM:615575, occasional)
- FDX2: mitochondrial myopathy, episodic, with optic atrophy and reversible leukoencephalopathy (OMIM:251900)
- FEM1B: neurodevelopmental disorder with behavioral, ear, and skeletal abnormalities (OMIM:621263, 1/1)
- FEZF1: Kallmann syndrome (ORPHA:478, occasional)
- FGD4: Charcot-Marie-Tooth disease type 4H (OMIM:609311)
- FGF14 (fibroblast growth factor 14): Spinocerebellar ataxia type 27A (ORPHA:98764, frequent); spinocerebellar ataxia 27A (OMIM:193003, 3/17)
- FGF17: Kallmann syndrome (ORPHA:478, occasional)
- FGF8: Kallmann syndrome (ORPHA:478, occasional)
- FGFR1: Kallmann syndrome (ORPHA:478, occasional)
- FHL1: Uruguay faciocardiomusculoskeletal syndrome (OMIM:300280, 2/3)
- FITM2: Siddiqi syndrome (OMIM:618635, 3/5)
- FLNA: Frontometaphyseal dysplasia (ORPHA:1826, occasional)
- FLRT1: Spastic paraplegia-optic atrophy-neuropathy syndrome (ORPHA:320406, frequent)
- FLRT3: Kallmann syndrome (ORPHA:478, occasional)
- FXN: Friedreich ataxia 1 (OMIM:229300); Friedreich ataxia 2 (OMIM:601992); Friedreich ataxia (ORPHA:95, frequent)
- GALC: Late-infantile/juvenile Krabbe disease (ORPHA:206443, occasional); Adult Krabbe disease (ORPHA:206448, very rare)
- GAN: Giant axonal neuropathy (ORPHA:643, frequent); giant axonal neuropathy 1 (OMIM:256850)
- GARS1: Charcot-Marie-Tooth disease type 2D (OMIM:601472); neuronopathy, distal hereditary motor, type 5A (OMIM:600794, occasional); Distal hereditary motor neuropathy type 5 (ORPHA:139536, occasional)
- GBA1: Gaucher disease-ophthalmoplegia-cardiovascular calcification syndrome (ORPHA:2072, occasional); Gaucher disease-ophthalmoplegia-cardiovascular calcification syndrome (OMIM:231005)
- GBA2: Autosomal recessive spastic paraplegia type 46 (ORPHA:320391, occasional); hereditary spastic paraplegia 46 (OMIM:614409, 4/5); Autosomal recessive cerebellar ataxia with late-onset spasticity (ORPHA:352641, occasional)
- GBF1: Charcot-Marie-Tooth Disease, axonal, type 2GG (OMIM:606483, 3/7)
- GCH1: dystonia 5 (OMIM:128230, 2/4); Autosomal dominant dopa-responsive dystonia (ORPHA:98808, frequent)
- GDAP1: Charcot-Marie-Tooth disease, axonal, with vocal cord paresis, autosomal recessive (OMIM:607706); Autosomal recessive Charcot-Marie-Tooth disease with hoarseness (ORPHA:101097, frequent); Charcot-Marie-Tooth disease recessive intermediate A (OMIM:608340); 1 more
- GJB1: X-linked Charcot-Marie-Tooth disease type 1 (ORPHA:101075, very frequent); Charcot-Marie-Tooth disease X-linked dominant 1 (OMIM:302800, 5/8); X-linked progressive cerebellar ataxia (ORPHA:1175, frequent)
- GJB2: ichthyosis, hystrix-like, with hearing loss (OMIM:602540); autosomal dominant keratitis-ichthyosis-hearing loss syndrome (OMIM:148210)
- GJC2: Autosomal recessive spastic paraplegia type 44 (ORPHA:320401, very frequent); hereditary spastic paraplegia 44 (OMIM:613206, 3/3)
- GLB1: GM1 gangliosidosis type 3 (OMIM:230650, 1/3)
- GMPPA: Triple A syndrome (ORPHA:869, occasional)
- GNB4: Charcot-Marie-Tooth disease dominant intermediate F (OMIM:615185)
- GNS: mucopolysaccharidosis type 3D (OMIM:252940, 2/3)
- GOSR2: progressive myoclonic epilepsy type 6 (OMIM:614018, 1/6)
- GRIN2A: Early-onset epileptic encephalopathy and intellectual disability due to GRIN2A mutation (ORPHA:289266, occasional); epilepsy, focal, with speech disorder and with or without impaired intellectual development (OMIM:245570, 1/8)
- GTF2E2: trichothiodystrophy 6, nonphotosensitive (OMIM:616943, occasional)
- GTF3C3: neurodevelopmental disorder with dysmorphic facies, brain anomalies, and seizures (OMIM:621201, 1/1)
- GTPBP1: neurodevelopmental disorder with characteristic facial and ectodermal features and tetraparesis 1 (OMIM:620888, 2/2)
- GTPBP2: Jaberi-Elahi syndrome (OMIM:617988, 1/4)
- H3-3B: Bryant-Li-Bhoj neurodevelopmental syndrome 2 (OMIM:619721, 1/13)
- HACD1: Congenital fiber-type disproportion myopathy (ORPHA:2020, occasional)
- HADHA: Mitochondrial trifunctional protein deficiency (ORPHA:746, occasional)
- HADHB: Mitochondrial trifunctional protein deficiency (ORPHA:746, occasional)
- HARS1: Autosomal dominant Charcot-Marie-Tooth disease type 2W (ORPHA:488333, frequent); autosomal dominant Charcot-Marie-Tooth disease type 2W (OMIM:616625)
- HDAC8: Wilson-Turner syndrome (ORPHA:3459, very frequent)
- HESX1: Kallmann syndrome (ORPHA:478, occasional)
- HEXB: Sandhoff disease, juvenile form (ORPHA:309162, very rare)
- HINT1: Autosomal recessive axonal neuropathy with neuromyotonia (ORPHA:324442, occasional)
- HK1: Charcot-Marie-Tooth disease type 4G (ORPHA:99953, frequent); Charcot-Marie-Tooth disease type 4G (OMIM:605285, 19/21)
- HS6ST1: Kallmann syndrome (ORPHA:478, occasional)
- HSD17B4: Perrault syndrome 1 (OMIM:233400)
- HSPB1: Charcot-Marie-Tooth disease axonal type 2F (OMIM:606595, 6/7)
- HSPB8: Charcot-Marie-Tooth disease axonal type 2L (OMIM:608673, 14/18); myopathy, myofibrillar, 13, with rimmed vacuoles (OMIM:621078, 1/3)
- HSPD1: Autosomal dominant spastic paraplegia type 13 (ORPHA:100994, occasional)
- IBA57: Autosomal recessive spastic paraplegia type 74 (ORPHA:468661, frequent)
- IDS: mucopolysaccharidosis type 2 (OMIM:309900)
- IDUA: Scheie syndrome (OMIM:607016)
- IFIH1: Singleton-Merten syndrome 1 (OMIM:182250)
- IFRD1: Spinocerebellar ataxia type 18 (ORPHA:98771, frequent)
- IL17RD: Kallmann syndrome (ORPHA:478, occasional)
- IMPDH2: Autosomal dominant dopa-responsive dystonia (ORPHA:98808, frequent)
- INF2: Charcot-Marie-Tooth disease dominant intermediate E (OMIM:614455)
- INPP4A: neurodevelopmental disorder with growth impairment, quadriparesis, and poor or absent speech (OMIM:621354, 2/2)
- IQSEC2: Microduplication Xp11.22p11.23 syndrome (ORPHA:217377, frequent)
- ITGA7: Congenital fiber-type disproportion myopathy (ORPHA:2020, occasional)
- ITPR3: Charcot-Marie-Tooth disease, demyelinating, type 1J (OMIM:620111, 4/4); immunodeficiency 133 (OMIM:621254, 1/1)
- JAG1: Charcot-Marie-Tooth disease, axonal, Type 2HH (OMIM:619574, 6/8)
- JKAMP (JNK1/MAPK8 associated membrane protein): neurodevelopmental disorder with seizures and impaired intellectual and language development (OMIM:621533, 1/1)
- KARS1: Charcot-Marie-Tooth disease recessive intermediate B (OMIM:613641)
- KBTBD13: Childhood-onset nemaline myopathy (ORPHA:171439, occasional)
- KCNH1: Zimmermann-Laband syndrome (ORPHA:3473, occasional)
- KCNN3: Zimmermann-Laband syndrome (ORPHA:3473, occasional)
- KIF1B: Charcot-Marie-Tooth disease type 2A1 (OMIM:118210)
- KIF5A: Autosomal dominant spastic paraplegia type 10 (ORPHA:100991, occasional); hereditary spastic paraplegia 10 (OMIM:604187, 3/4)
- KLC2: Spastic paraplegia-optic atrophy-neuropathy syndrome (ORPHA:320406, frequent); spastic paraplegia, optic atropy, and neuropathy (OMIM:609541)
- KLHL41: Childhood-onset nemaline myopathy (ORPHA:171439, occasional)
- KNSTRN: Combined immunodeficiency with facio-oculo-skeletal anomalies (ORPHA:221139, frequent)
- KPNA3: Autosomal dominant spastic paraplegia type 37 (ORPHA:171612, occasional)
- KY: myofibrillar myopathy 7 (OMIM:617114, 1/1)
- L1CAM: MASA syndrome (OMIM:303350)
- LAMP2: Danon disease (OMIM:300257, 1/2)
- LAS1L: Wilson-Turner syndrome (ORPHA:3459, very frequent); Wilson-Turner syndrome (OMIM:309585, 3/14)
- LBR (lamin B receptor): Pelger-Huet anomaly (OMIM:169400, 1/1)
- LIPE (lipase E, hormone sensitive type): LIPE-related familial partial lipodystrophy (OMIM:615980, 3/3)
- LITAF: Charcot-Marie-Tooth disease type 1C (OMIM:601098, 1/2)
- LMNA: Emery-Dreifuss muscular dystrophy 2, autosomal dominant (OMIM:181350, 2/41); Charcot-Marie-Tooth disease type 2B1 (ORPHA:98856, frequent); Charcot-Marie-Tooth disease type 2B1 (OMIM:605588)
- LONP1: Pyruvate dehydrogenase E1-alpha deficiency (ORPHA:79243, occasional)
- LRSAM1 (leucine rich repeat and sterile alpha motif containing 1): Charcot-Marie-Tooth disease axonal type 2P (OMIM:614436)
- MAD1L1: mosaic variegated aneuploidy syndrome 7 with inflammation and tumor predisposition (OMIM:620189, 1/1)
- MAFB: multicentric carpo-tarsal osteolysis with or without nephropathy (OMIM:166300, 1/8)
- MAP1B: periventricular nodular heterotopia 9 (OMIM:618918, 1/5)
- MAP3K20: Congenital fiber-type disproportion myopathy (ORPHA:2020, occasional)
- MAP3K7 (mitogen-activated protein kinase kinase kinase 7): Frontometaphyseal dysplasia (ORPHA:1826, occasional)
- MCM3AP: peripheral neuropathy, autosomal recessive, with or without impaired intellectual development (OMIM:618124, 2/4)
- MECP2 (methyl-CpG binding protein 2): X-linked intellectual disability-psychosis-macroorchidism syndrome (OMIM:300055)
- MED25: Basel-Vanagaite-Smirin-Yosef syndrome (ORPHA:464738, occasional)
- MFN2: neuropathy, hereditary motor and sensory, type 6A (OMIM:601152, 1/10); Charcot-Marie-Tooth disease type 2A2 (OMIM:609260); Charcot-Marie-Tooth disease, axonal, autosomal recessive, type 2a2b; (OMIM:617087); 1 more
- MME (membrane metalloendopeptidase): Spinocerebellar ataxia type 43 (ORPHA:497764, frequent); spinocerebellar ataxia 43 (OMIM:617018, 2/7)
- MMP2: multicentric osteolysis, nodulosis, and arthropathy (OMIM:259600)
- MORC2: Charcot-Marie-Tooth disease axonal type 2Z (OMIM:616688, 1/4); Autosomal dominant Charcot-Marie-Tooth disease type 2Z (ORPHA:466768, occasional)
- MPV17: Charcot-Marie-Tooth disease, axonal, type 2EE (OMIM:618400)
- MPZ: Charcot-Marie-Tooth disease (OMIM:180800); Roussy-Lévy syndrome (ORPHA:3115, frequent); Charcot-Marie-Tooth disease type 1B (OMIM:118200, 20/20); 3 more
- MRE11: Ataxia-telangiectasia-like disorder (ORPHA:251347, occasional)
- MSTO1: mitochondrial myopathy-cerebellar ataxia-pigmentary retinopathy syndrome (OMIM:617675); Mitochondrial myopathy-cerebellar ataxia-pigmentary retinopathy syndrome (ORPHA:502423, frequent)
- MTRFR: Combined oxidative phosphorylation defect type 7 (ORPHA:254930, frequent)
- MTTP: Abetalipoproteinemia (ORPHA:14, occasional)
- MYH7: MYH7-related skeletal myopathy (OMIM:160500)
- MYL2: Congenital fiber-type disproportion myopathy (ORPHA:2020, occasional)
- MYMX: Carey-Fineman-Ziter syndrome 2 (OMIM:619941, 2/2)
- MYPN: MYPN-related myopathy (OMIM:617336, 1/4); Childhood-onset nemaline myopathy (ORPHA:171439, occasional)
- NARS1: neurodevelopmental disorder with microcephaly, impaired language, epilepsy, and gait abnormalities (OMIM:619092, 1/8)
- NDC1: neurodevelopmental disorder with achalasia, polyneuropathy, and alacrima (OMIM:621328, 1/1)
- NDNF: Kallmann syndrome (ORPHA:478, occasional)
- NDRG1: Charcot-Marie-Tooth disease type 4D (OMIM:601455, 2/2); Charcot-Marie-Tooth disease type 4D (ORPHA:99950, occasional)
- NEB: Childhood-onset nemaline myopathy (ORPHA:171439, occasional)
- NEFH: Charcot-Marie-Tooth disease axonal type 2CC (OMIM:616924)
- NEFL: Charcot-Marie-Tooth disease type 1F (ORPHA:101085, frequent); Autosomal dominant Charcot-Marie-Tooth disease type 2E (ORPHA:99939, frequent); Charcot-Marie-Tooth disease type 2E (OMIM:607684, 1/2); 2 more
- NF1: Neurofibromatosis type 1 due to NF1 mutation or intragenic deletion (ORPHA:363700, occasional)
- NFIX: 19p13.3 microduplication syndrome (ORPHA:447980, occasional)
- NIPA1: hereditary spastic paraplegia 6 (OMIM:600363); Autosomal dominant spastic paraplegia type 6 (ORPHA:100988, frequent)
- NLRP3: Muckle-Wells syndrome (ORPHA:575, occasional)
- NR4A2: Autosomal dominant dopa-responsive dystonia (ORPHA:98808, frequent)
- NRCAM: neurodevelopmental disorder with neuromuscular and skeletal abnormalities (OMIM:619833, 3/9)
- NSD1: Weaver syndrome (ORPHA:3447, occasional)
- NSUN2: intellectual developmental disorder, autosomal recessive 5 (OMIM:611091, 2/3)
- OPA1: Autosomal dominant optic atrophy, classic form (ORPHA:98673, very rare); Autosomal dominant optic atrophy plus syndrome (ORPHA:1215, occasional)
- OPA3: Autosomal dominant optic atrophy and cataract (ORPHA:67036, occasional)
- PCGF2: turnpenny-fry syndrome (OMIM:618371)
- PCNA: ataxia-telangiectasia-like disorder 2 (OMIM:615919)
- PDHA1: Pyruvate dehydrogenase E1-alpha deficiency (ORPHA:79243, occasional)
- PDK3: Charcot-Marie-Tooth disease X-linked dominant 6 (OMIM:300905, 2/8); X-linked Charcot-Marie-Tooth disease type 6 (ORPHA:352675, very frequent)
- PDXK: neuropathy, hereditary motor and sensory, type VIc, with optic atrophy (OMIM:618511, 5/5)
- PEX10: Autosomal recessive ataxia due to PEX10 deficiency (ORPHA:247815, very rare); peroxisome biogenesis disorder 6B (OMIM:614871, 1/2)
- PEX2: peroxisome biogenesis disorder 5B (OMIM:614867, occasional)
- PEX5: rhizomelic chondrodysplasia punctata type 5 (OMIM:616716, 1/4)
- PEX7: Adult Refsum disease (ORPHA:773, occasional); peroxisome biogenesis disorder 9B (OMIM:614879); adult Refsum disease (OMIM:266500)
- PHYH: Adult Refsum disease (ORPHA:773, occasional); adult Refsum disease (OMIM:266500)
- PI4K2A: neurodevelopmental disorder with hyperkinetic movements, seizures, and structural brain abnormalities (OMIM:620732, 2/4)
- PI4KA (phosphatidylinositol 4-kinase alpha): hereditary spastic paraplegia 84 (OMIM:619621, 1/2)
- PIGN: Multiple congenital anomalies-hypotonia-seizures syndrome (ORPHA:280633, occasional)
- PIK3CD: Combined immunodeficiency with facio-oculo-skeletal anomalies (ORPHA:221139, frequent)
- PLAAT3: lipodystrophy, familial partial, type 9 (OMIM:620683, 3/7)
- PLEKHG5: Charcot-Marie-Tooth disease recessive intermediate C (OMIM:615376, 5/5)
- PLIN4: vacuolar Neuromyopathy (OMIM:601846)
- PLP1: hereditary spastic paraplegia 2 (OMIM:312920)
- PMP2: Charcot-Marie-Tooth disease, demyelinating, type 1G (OMIM:618279, 4/4)
- PMP22: Charcot-Marie-Tooth disease type 1E (ORPHA:90658, frequent); Charcot-Marie-Tooth disease type 1A (ORPHA:101081, frequent); Hereditary neuropathy with liability to pressure palsies (ORPHA:640, occasional); 5 more
- PMPCA: autosomal recessive spinocerebellar ataxia 2 (OMIM:213200, occasional)
- PNKP: Ataxia-oculomotor apraxia type 4 (ORPHA:459033, occasional)
- PNPLA6: Oliver-McFarlane syndrome (OMIM:275400, 1/1)
- PNPT1: Spinocerebellar ataxia type 25 (ORPHA:101111, frequent); spinocerebellar ataxia type 25 (OMIM:608703, 2/11)
- PODXL: Atypical juvenile parkinsonism (ORPHA:391411, frequent)
- POLG: progressive external ophthalmoplegia with mitochondrial DNA deletions, autosomal dominant 1 (OMIM:157640); sensory ataxic neuropathy, dysarthria, and ophthalmoparesis (OMIM:607459, 1/7)
- POLR1A: leukodystrophy, hypomyelinating, 27 (OMIM:620675, 1/2)
- PPIB: Autosomal dominant optic atrophy, classic form (ORPHA:98673, very rare)
- PQBP1: Renpenning syndrome (OMIM:309500)
- PROK2 (prokineticin 2): Kallmann syndrome (ORPHA:478, occasional)
- PROKR2: Kallmann syndrome (ORPHA:478, occasional)
- PRPS1: X-linked Charcot-Marie-Tooth disease type 5 (ORPHA:99014, very frequent); Charcot-Marie-Tooth disease X-linked recessive 5 (OMIM:311070)
- PRX: Charcot-Marie-Tooth disease type 4F (OMIM:614895); Charcot-Marie-Tooth disease type 3 (OMIM:145900)
- PSMD12: Stankiewicz-Isidor syndrome (OMIM:617516, 1/1)
- PYROXD1 (pyridine nucleotide-disulphide oxidoreductase domain 1): myofibrillar myopathy 8 (OMIM:617258, 1/9)
- RAB11B: neurodevelopmental disorder with ataxic gait, absent speech, and decreased cortical white matter (OMIM:617807, 1/5)
- RAB7A: Charcot-Marie-Tooth disease type 2B (OMIM:600882, 1/1)
- REEP1: Autosomal dominant spastic paraplegia type 31 (ORPHA:101011, frequent); hereditary spastic paraplegia 31 (OMIM:610250, occasional); neuronopathy, distal hereditary motor, type 5B (OMIM:614751, 4/4); 1 more
- REEP2: hereditary spastic paraplegia 72 (OMIM:615625, 3/14); Autosomal spastic paraplegia type 72 (ORPHA:401849, frequent)
- REPS1: neurodegeneration with brain iron accumulation 7 (OMIM:617916, 1/2)
- RET: multiple endocrine neoplasia type 2B (OMIM:162300)
- RFC4: Morimoto-Ryu-Malicdan neuromuscular syndrome (OMIM:621010, 1/1)
- RSPRY1: Progressive spondyloepimetaphyseal dysplasia-short stature-short fourth metatarsals-intellectual disability syndrome (ORPHA:457395, occasional)
- RTN2: neuronopathy, distal hereditary motor, autosomal recessive 11, with spasticity (OMIM:620854, 4/13); hereditary spastic paraplegia 12 (OMIM:604805); Autosomal dominant spastic paraplegia type 12 (ORPHA:100993, frequent)
- RUSC2: intellectual developmental disorder, autosomal recessive 61 (OMIM:617773, 1/3)
- RYR1: Autosomal recessive centronuclear myopathy (ORPHA:169186, occasional)
- SACS: Charlevoix-Saguenay spastic ataxia (OMIM:270550, 8/18)
- SAMD9L: spinocerebellar ataxia 49 (OMIM:619806, 1/9)
- SBF2: Charcot-Marie-Tooth disease type 4B2 (OMIM:604563); Charcot-Marie-Tooth disease type 4B2 (ORPHA:99956, frequent)
- SCN4A: paramyotonia congenita of Von Eulenburg (OMIM:168300, 1/1)
- SCO2: cardioencephalomyopathy, fatal infantile, due to cytochrome c oxidase deficiency 1 (OMIM:604377, 1/1)
- SEL1L: progressive ataxia absent speech neurodevelopmental disorder with poor growth and dysmorphic facies (OMIM:621067, 2/4)
- SELENON: Congenital fiber-type disproportion myopathy (ORPHA:2020, occasional)
- SEMA3A (semaphorin 3A): Kallmann syndrome (ORPHA:478, occasional)
- SETBP1: intellectual developmental disorder, autosomal dominant 29 (OMIM:616078, 1/6)
- SETX: spinocerebellar ataxia, autosomal recessive, with axonal neuropathy 2 (OMIM:606002, 12/18); Amyotrophic lateral sclerosis type 4 (ORPHA:357043, occasional)
- SGSM3 (small G protein signaling modulator 3): autosomal recessive intellectual developmental disorder 84 (OMIM:620401, 2/2)
- SH3TC2: Charcot-Marie-Tooth disease type 4C (OMIM:601596, 9/18); Charcot-Marie-Tooth disease type 4C (ORPHA:99949, frequent)
- SIGMAR1: autosomal recessive distal spinal muscular atrophy 2 (OMIM:605726)
- SLC25A1: myasthenic syndrome, congenital, 23, presynaptic (OMIM:618197, 1/3)
- SLC25A46: neuropathy, hereditary motor and sensory, type 6B (OMIM:616505, 1/6)
- SLC33A1: Autosomal dominant spastic paraplegia type 42 (ORPHA:171863, occasional); hereditary spastic paraplegia 42 (OMIM:612539)
- SLC5A7: neuronopathy, distal hereditary motor, type 7A (OMIM:158580)
- SLC6A8: creatine transporter deficiency (OMIM:300352)
- SORD: neuronopathy, distal hereditary motor, autosomal recessive 8 (OMIM:618912)
- SOX10: Kallmann syndrome (ORPHA:478, occasional); PCWH syndrome (OMIM:609136)
- SPART: Troyer syndrome (OMIM:275900, 2/2); Autosomal recessive spastic paraplegia type 20 (ORPHA:101000, occasional)
- SPAST: Autosomal dominant spastic paraplegia type 4 (ORPHA:100985, occasional)
- SPEG: Autosomal recessive centronuclear myopathy (ORPHA:169186, occasional)
- SPEN: Radio-Tartaglia syndrome (OMIM:619312, 3/32)
- SPG11 (SPG11 vesicle trafficking associated, spatacsin): Autosomal recessive spastic paraplegia type 11 (ORPHA:2822, occasional); hereditary spastic paraplegia 11 (OMIM:604360); Charcot-Marie-Tooth disease axonal type 2X (OMIM:616668, 23/29)
- SPG7: Spastic paraplegia type 7 (ORPHA:99013, occasional); hereditary spastic paraplegia 7 (OMIM:607259)
- SPRY4: Kallmann syndrome (ORPHA:478, occasional)
- SPTAN1: neuronopathy, distal hereditary motor, autosomal dominant 11 (OMIM:620528, 3/3); spastic paraplegia 91, autosomal dominant, with or without cerebellar ataxia (OMIM:620538, 6/28)
- SPTLC1: amyotrophic lateral sclerosis 27, juvenile (OMIM:620285, 2/3); neuropathy, hereditary sensory and autonomic, type 1A (OMIM:162400)
- SUZ12: Weaver syndrome (ORPHA:3447, occasional)
- SYNE1: Autosomal recessive ataxia, Beauce type (ORPHA:88644, occasional); autosomal recessive ataxia, Beauce type (OMIM:610743)
- SYNJ1: Atypical juvenile parkinsonism (ORPHA:391411, frequent)
- SYT2: congenital myasthenic syndrome 7 (OMIM:616040, 7/10)
- TACR3: Kallmann syndrome (ORPHA:478, occasional)
- TDP1: Spinocerebellar ataxia with axonal neuropathy type 1 (ORPHA:94124, frequent); spinocerebellar ataxia, autosomal recessive, with axonal neuropathy 1 (OMIM:607250, 3/3)
- TH: Autosomal recessive dopa-responsive dystonia (ORPHA:101150, frequent)
- TNNT1: nemaline myopathy 5C, autosomal dominant (OMIM:620389, 1/9)
- TPM2: Congenital fiber-type disproportion myopathy (ORPHA:2020, occasional); Childhood-onset nemaline myopathy (ORPHA:171439, occasional)
- TPM3: congenital myopathy 4B, autosomal recessive (OMIM:609284); Congenital fiber-type disproportion myopathy (ORPHA:2020, occasional); Childhood-onset nemaline myopathy (ORPHA:171439, occasional)
- TRAPPC11: Triple A syndrome (ORPHA:869, occasional)
- TRIM2: Charcot-Marie-Tooth disease type 2R (OMIM:615490, 1/1)
- TRPV4: Charcot-Marie-Tooth disease axonal type 2C (OMIM:606071)
- TSPOAP1: Autosomal recessive dopa-responsive dystonia (ORPHA:101150, frequent)
- TTN: Autosomal recessive centronuclear myopathy (ORPHA:169186, occasional)
- TTPA: Ataxia with vitamin E deficiency (ORPHA:96, frequent)
- TWNK: Perrault syndrome 5 (OMIM:616138, occasional); sensory ataxic neuropathy, dysarthria, and ophthalmoparesis (OMIM:607459, 1/7)
- UBAP1: spastic paraplegia 80, autosomal dominant (OMIM:618418, 1/30); Autosomal dominant spastic paraplegia type 12 (ORPHA:100993, frequent)
- UBE2A: X-linked intellectual disability, Nascimento type (ORPHA:163956, frequent)
- UCHL1: early-onset progressive neurodegeneration-blindness-ataxia-spasticity syndrome (OMIM:615491, 3/3)
- USP9X: intellectual developmental disorder, X-linked 99, syndromic, female-restricted (OMIM:300968); X-linked female restricted facial dysmorphism-short stature-choanal atresia-intellectual disability (ORPHA:480880, occasional)
- VAMP1: Autosomal dominant spastic ataxia type 1 (ORPHA:251282, occasional); spastic ataxia 1 (OMIM:108600)
- VCP: Charcot-Marie-Tooth disease type 2Y (OMIM:616687, 4/5); Autosomal dominant Charcot-Marie-Tooth disease type 2Y (ORPHA:435387, frequent)
- VPS13A: VPS13A-related neurodegenerative disease (OMIM:200150)
- VPS13D: Autosomal recessive cerebellar ataxia-movement disorder syndrome (ORPHA:95434, frequent); autosomal recessive cerebellar ataxia-saccadic intrusion syndrome (OMIM:607317)
- VPS41: Autosomal recessive cerebellar ataxia-movement disorder syndrome (ORPHA:95434, frequent)
- VRK1: neuronopathy, distal hereditary motor, autosomal recessive 10 (OMIM:620542, 2/3)
- VWA1: neuronopathy, distal hereditary motor, autosomal recessive 7 (OMIM:619216, 11/17)
- WARS1: neuronopathy, distal hereditary motor, type 9 (OMIM:617721)
- WASHC5: hereditary spastic paraplegia 8 (OMIM:603563, 1/10); Autosomal dominant spastic paraplegia type 8 (ORPHA:100989, frequent)
- WDR11: Kallmann syndrome (ORPHA:478, occasional)
- WDR26: Intellectual disability-seizures-abnormal gait-facial dysmorphism syndrome (ORPHA:513456, occasional); Skraban-Deardorff syndrome (OMIM:617616, 2/15)
- WDR73: Galloway-Mowat syndrome 1 (OMIM:251300)
- WSB2: Luo-Agrawal neurodevelopmental syndrome (OMIM:621552, 2/4)
- XPA: xeroderma pigmentosum group A (OMIM:278700, 1/1)
- XRCC4: short stature, microcephaly, and endocrine dysfunction (OMIM:616541, 2/2)
- ZBTB20: Primrose syndrome (OMIM:259050)
- ZFYVE26: hereditary spastic paraplegia 15 (OMIM:270700); Kjellin syndrome (ORPHA:100996, occasional)

Genes in whose patients this phenotype was looked for and not seen (3):
- MPV17 : mitochondrial DNA depletion syndrome 6 (hepatocerebral type) (OMIM:256810, 0/1)
- POLG : progressive external ophthalmoplegia with mitochondrial DNA deletions, autosomal recessive 1 (OMIM:258450, 0/1)
- COL27A1 (collagen type XXVII alpha 1 chain): Steel syndrome (OMIM:615155, 0/2)
